Organism: Homo sapiens
Source: ChEA3 tissue library, lung
Content: genes co-expressed with the factor in samples of this tissue

Co-expressed genes (300):
ZSCAN25, RP11-809N15.3, ATP1B4, OTUD7A, ZNF234, DOCK8-AS1, ZFP14, ZBTB25, MTFP1, LY9, C9orf78, CRACR2A, QTMAN, SLC26A8, ZNF345, GOLGA8R, TVP23C, ZBTB3, C1orf167, DUSP28, PPM1D, ZNF766, FRRS1L, POU5F1B, IGFLR1,
KLHL26, CA5A, OLA1P3, MTO1, TM2D3, ZNF557, SNUPN, PIF1, TMEM170A, LYPD5, TRAJ32, CLNK, KCNN2, ACSM2B, SLC2A5, NLRP12, PPP2R2B, TBCCD1, CYTIP, SELENOK, LAX1, ADGRD2, SLC51A, KLRD1, SGTB,
ZBP1, HAMP, NAAA, SLC36A3, PRR5, CTC-281F24.3, ZNF549, ZNF568, RHOH, ZNF669, LYRM7, ELMOD3, FAM186A, MATK, TMEM266, TRABD2A, FAM106A, AIRIM, CASP16P, MPHOSPH9, CLLU1, STX8, CD96, ZNF585A, SLC2A3,
POLB, TNFRSF9, IL2RG, LCN15, CLK3, CLEC2B, MOB3A, FAAP24, VPS33A, CYP20A1, NMUR1, MAGI2, ZNF526, NANOG, CEP78, ZNF200, TREX1, SLC7A5P2, APBA3, GABPB1, TBC1D31, ACTL11P, CTD-2521M24.4, RP5-961K14.2, ZNF225,
PCDH11Y, IGHVII-30-43, P2RY10, DGKE, DPF2, ADRA1A, CERS5, ZNF555, BDH1, RP11-177B4.1, ZNF250, IL21R, PRKX, LPXN, CHEK2, LRRC49, ZNF80, ZCCHC8, SELPLG, ADORA2A, HRG, KIR3DX1, TRBC1, ALOX5AP, RP11-705C15.2,
REST, SLFN12L, XCL2, YWHAQP5, RP11-848D3.4, PRKN, SLC2A14, NSMCE3, KLHL28, ZNF506, ZNF674, ZNF222, SPN, SLAMF1, RINL, FRMD1, ZNF667, ORAI1, EVI2B, CTD-2370N5.3, LCA5L, WNT9B, SLC24A2, TRGV5, SCRG1,
MED17, PYGM, IRF2, NLRP8, ABHD1, PDE6A, LPAL2, CRLF3, MYO15A, ZNF699, HSH2D, LEPROTL1, ARHGAP15, GALNT9, EIF1, AC019109.1, CD247, XKR4, ATP6V0A2, PDE1B, ARL11, KLK2, SNAI3, AC010287.1, CEACAM21,
RNF125, TCAF2, TSLIG3C, PTP4A2, ARSG, PLEKHD1, BTG1, MTCO3P39, CAMK4, OSER1, NFYC, RP11-310N16.1, SLC2A3P4, TMEM116, CD53, MCUB, POM121L7P, RP11-159H22.1, ZDHHC24, PRR19, RAB33A, SFXN2, STARD6, RP11-651P23.4, ATP5F1EP2,
THAP6, PRXL2C, PITPNC1, FAAP20, FAM78A, SCML4, RP11-478C6.2, AIRE, CDC42SE2, SLC9A4, ZNF713, KIN, SKAP1, SNX20, ZNF419, EIF4A1P4, RP11-624J6.2, TPRX1, SYTL3, BCAS4, NIBAN3, E2F2, RP11-307A17.2, SPATA33, AC156455.2,
AC017081.1, AC017081.3, KCNA3, DHODH, LRRC2, CHIC2, ZNF527, ZNF850, ZNF788P, ZKSCAN3, ZRANB3, ZNF296, RASSF5, KLRB1, ZNF835, FNBP1, HSPE1P10, ZNF430, ZBTB8B, RAC2, TPK1, ZNF341, MIMS1, CFAP107, B3GALT1,
RP11-61L23.2, TNFAIP8, SH2D1A, RAD51D, C19orf25, GIMAP2, ZSCAN22, TERF2IP, TMPRSS11BNL, ZNF85, STPG1, TBX19, ZNF157, ITK, WHAMM, TRAT1, RP5-1000K24.2, PDE12, MRPS17P1, TNFSF14, INIP, RPL23AP57, ZNF595, PPP3CC, GEMIN6,
HINFP, MAP4K1, DIPK1A, OR10V3P, KCNJ14, TASL, CLEC2D, ITGAE, RPL7L1P10, NGLY1, A1BG, CTD-2062A1.2, AP1M1, RP4-655L22.4, RUNX3, AC025750.7, APOBEC3G, RP11-58E21.1, ID2, RP11-229P13.2, ZC3H12B, PHLPP2, WDR7, RP11-169L17.3, TPRXL

Transcription factor: ZNF230 (zinc finger protein 230)
